protein sequestering activity (GO:0140311)
Homo sapiens, miEAA, GO Annotations indirect mature

microRNAs (648):
hsa-let-7a-5p, hsa-let-7b-5p, hsa-let-7c-3p, hsa-let-7c-5p, hsa-let-7d-5p, hsa-let-7e-5p, hsa-let-7f-5p, hsa-let-7g-5p, hsa-let-7i-5p, hsa-miR-1-3p, hsa-miR-1-5p, hsa-miR-100-5p, hsa-miR-101-3p, hsa-miR-103a-3p, hsa-miR-106a-3p, hsa-miR-106a-5p, hsa-miR-106b-5p, hsa-miR-107, hsa-miR-10b-3p, hsa-miR-10b-5p, hsa-miR-1184, hsa-miR-1197, hsa-miR-1205, hsa-miR-1207-5p, hsa-miR-1225-5p,
hsa-miR-1229-3p, hsa-miR-1229-5p, hsa-miR-1233-5p, hsa-miR-1237-5p, hsa-miR-124-3p, hsa-miR-1247-3p, hsa-miR-1248, hsa-miR-1252-3p, hsa-miR-1255a, hsa-miR-1255b-5p, hsa-miR-1257, hsa-miR-125a-5p, hsa-miR-126-3p, hsa-miR-1260b, hsa-miR-1262, hsa-miR-1265, hsa-miR-1267, hsa-miR-1271-5p, hsa-miR-1273h-5p, hsa-miR-1276, hsa-miR-1277-5p, hsa-miR-1278, hsa-miR-128-3p, hsa-miR-1288-3p, hsa-miR-129-5p,
hsa-miR-1293, hsa-miR-1294, hsa-miR-1299, hsa-miR-1301-3p, hsa-miR-1304-5p, hsa-miR-130a-5p, hsa-miR-132-3p, hsa-miR-1321, hsa-miR-1323, hsa-miR-133a-3p, hsa-miR-134-3p, hsa-miR-1343-5p, hsa-miR-142-3p, hsa-miR-145-5p, hsa-miR-146a-5p, hsa-miR-146b-5p, hsa-miR-147a, hsa-miR-148a-3p, hsa-miR-148b-3p, hsa-miR-149-3p, hsa-miR-152-3p, hsa-miR-1537-5p, hsa-miR-155-5p, hsa-miR-15a-5p, hsa-miR-15b-5p,
hsa-miR-16-5p, hsa-miR-17-3p, hsa-miR-17-5p, hsa-miR-181a-5p, hsa-miR-182-5p, hsa-miR-1825, hsa-miR-1827, hsa-miR-183-5p, hsa-miR-18a-3p, hsa-miR-1908-5p, hsa-miR-1909-3p, hsa-miR-190a-3p, hsa-miR-1910-3p, hsa-miR-1911-3p, hsa-miR-1913, hsa-miR-192-5p, hsa-miR-193a-3p, hsa-miR-193b-3p, hsa-miR-195-5p, hsa-miR-196a-5p, hsa-miR-1972, hsa-miR-198, hsa-miR-199a-5p, hsa-miR-199b-5p, hsa-miR-202-3p,
hsa-miR-203a-5p, hsa-miR-203b-3p, hsa-miR-2053, hsa-miR-208a-3p, hsa-miR-208b-3p, hsa-miR-20a-5p, hsa-miR-20b-5p, hsa-miR-210-3p, hsa-miR-210-5p, hsa-miR-2110, hsa-miR-2115-3p, hsa-miR-2115-5p, hsa-miR-212-3p, hsa-miR-214-3p, hsa-miR-215-5p, hsa-miR-216a-3p, hsa-miR-22-3p, hsa-miR-22-5p, hsa-miR-223-5p, hsa-miR-224-3p, hsa-miR-2277-3p, hsa-miR-2355-5p, hsa-miR-2392, hsa-miR-23a-3p, hsa-miR-23b-3p,
hsa-miR-23c, hsa-miR-24-3p, hsa-miR-25-3p, hsa-miR-2681-3p, hsa-miR-2681-5p, hsa-miR-27a-3p, hsa-miR-27b-5p, hsa-miR-28-5p, hsa-miR-296-3p, hsa-miR-298, hsa-miR-299-5p, hsa-miR-29a-3p, hsa-miR-29b-2-5p, hsa-miR-29b-3p, hsa-miR-29c-3p, hsa-miR-300, hsa-miR-302a-3p, hsa-miR-302a-5p, hsa-miR-30a-3p, hsa-miR-30a-5p, hsa-miR-30b-3p, hsa-miR-30d-3p, hsa-miR-30e-3p, hsa-miR-31-5p, hsa-miR-3121-3p,
hsa-miR-3121-5p, hsa-miR-3126-5p, hsa-miR-3127-5p, hsa-miR-3139, hsa-miR-3150a-3p, hsa-miR-3150b-3p, hsa-miR-3157-5p, hsa-miR-3158-5p, hsa-miR-3160-3p, hsa-miR-3163, hsa-miR-3166, hsa-miR-3169, hsa-miR-3170, hsa-miR-3173-3p, hsa-miR-3175, hsa-miR-3180, hsa-miR-3180-3p, hsa-miR-3189-5p, hsa-miR-3192-5p, hsa-miR-3196, hsa-miR-32-5p, hsa-miR-3202, hsa-miR-320a-3p, hsa-miR-320c, hsa-miR-323a-5p,
hsa-miR-324-3p, hsa-miR-328-3p, hsa-miR-328-5p, hsa-miR-331-3p, hsa-miR-335-3p, hsa-miR-335-5p, hsa-miR-339-5p, hsa-miR-340-3p, hsa-miR-342-3p, hsa-miR-345-5p, hsa-miR-34a-5p, hsa-miR-34b-3p, hsa-miR-34c-5p, hsa-miR-3606-3p, hsa-miR-3609, hsa-miR-3616-3p, hsa-miR-3617-5p, hsa-miR-3619-5p, hsa-miR-3621, hsa-miR-3622a-3p, hsa-miR-3622b-3p, hsa-miR-363-3p, hsa-miR-3657, hsa-miR-3658, hsa-miR-3659,
hsa-miR-365a-3p, hsa-miR-365b-3p, hsa-miR-3662, hsa-miR-3663-3p, hsa-miR-3665, hsa-miR-3668, hsa-miR-367-3p, hsa-miR-3672, hsa-miR-3681-3p, hsa-miR-3688-5p, hsa-miR-3689a-3p, hsa-miR-3689b-3p, hsa-miR-3689c, hsa-miR-3689d, hsa-miR-370-3p, hsa-miR-3714, hsa-miR-371b-5p, hsa-miR-372-3p, hsa-miR-373-3p, hsa-miR-373-5p, hsa-miR-374c-3p, hsa-miR-375-3p, hsa-miR-378a-3p, hsa-miR-379-3p, hsa-miR-381-3p,
hsa-miR-381-5p, hsa-miR-3910, hsa-miR-3912-5p, hsa-miR-3915, hsa-miR-3918, hsa-miR-3927-3p, hsa-miR-3928-3p, hsa-miR-3929, hsa-miR-3937, hsa-miR-3943, hsa-miR-3973, hsa-miR-410-3p, hsa-miR-423-3p, hsa-miR-423-5p, hsa-miR-424-5p, hsa-miR-425-3p, hsa-miR-4254, hsa-miR-4257, hsa-miR-4260, hsa-miR-4265, hsa-miR-4266, hsa-miR-4267, hsa-miR-4268, hsa-miR-4271, hsa-miR-4280,
hsa-miR-4281, hsa-miR-4284, hsa-miR-4289, hsa-miR-4290, hsa-miR-4291, hsa-miR-4295, hsa-miR-4296, hsa-miR-4310, hsa-miR-4318, hsa-miR-4322, hsa-miR-4323, hsa-miR-4325, hsa-miR-4329, hsa-miR-4330, hsa-miR-4418, hsa-miR-4434, hsa-miR-4436a, hsa-miR-4436b-3p, hsa-miR-4446-3p, hsa-miR-4455, hsa-miR-4458, hsa-miR-4464, hsa-miR-4471, hsa-miR-4474-3p, hsa-miR-4476,
hsa-miR-4478, hsa-miR-4480, hsa-miR-4483, hsa-miR-4487, hsa-miR-4488, hsa-miR-449a, hsa-miR-449b-3p, hsa-miR-449b-5p, hsa-miR-4500, hsa-miR-4503, hsa-miR-4504, hsa-miR-4505, hsa-miR-450a-2-3p, hsa-miR-4510, hsa-miR-4516, hsa-miR-4517, hsa-miR-4527, hsa-miR-4531, hsa-miR-4533, hsa-miR-4537, hsa-miR-455-3p, hsa-miR-4632-5p, hsa-miR-4633-3p, hsa-miR-4643, hsa-miR-4645-5p,
hsa-miR-4648, hsa-miR-4649-3p, hsa-miR-4650-3p, hsa-miR-4654, hsa-miR-4656, hsa-miR-4658, hsa-miR-4659a-3p, hsa-miR-4659b-3p, hsa-miR-4660, hsa-miR-4667-5p, hsa-miR-4668-5p, hsa-miR-4669, hsa-miR-4673, hsa-miR-4680-3p, hsa-miR-4681, hsa-miR-4682, hsa-miR-4689, hsa-miR-4690-3p, hsa-miR-4693-5p, hsa-miR-4695-5p, hsa-miR-4697-5p, hsa-miR-4700-3p, hsa-miR-4700-5p, hsa-miR-4701-3p, hsa-miR-4714-3p,
hsa-miR-4717-3p, hsa-miR-4718, hsa-miR-4719, hsa-miR-4721, hsa-miR-4722-5p, hsa-miR-4724-5p, hsa-miR-4725-3p, hsa-miR-4725-5p, hsa-miR-4728-5p, hsa-miR-4731-5p, hsa-miR-4732-3p, hsa-miR-4732-5p, hsa-miR-4734, hsa-miR-4737, hsa-miR-4739, hsa-miR-4747-5p, hsa-miR-4748, hsa-miR-4749-3p, hsa-miR-4756-5p, hsa-miR-4763-3p, hsa-miR-4768-3p, hsa-miR-4769-5p, hsa-miR-4773, hsa-miR-4778-3p, hsa-miR-4779,
hsa-miR-4784, hsa-miR-4790-3p, hsa-miR-4796-3p, hsa-miR-484, hsa-miR-485-5p, hsa-miR-486-3p, hsa-miR-490-5p, hsa-miR-491-5p, hsa-miR-493-3p, hsa-miR-493-5p, hsa-miR-4999-5p, hsa-miR-499a-5p, hsa-miR-5000-3p, hsa-miR-5007-3p, hsa-miR-5008-5p, hsa-miR-5011-5p, hsa-miR-503-3p, hsa-miR-503-5p, hsa-miR-5047, hsa-miR-505-5p, hsa-miR-506-3p, hsa-miR-506-5p, hsa-miR-5088-3p, hsa-miR-509-3-5p, hsa-miR-509-3p,
hsa-miR-509-5p, hsa-miR-5093, hsa-miR-511-3p, hsa-miR-512-5p, hsa-miR-513a-3p, hsa-miR-513c-3p, hsa-miR-515-3p, hsa-miR-5187-5p, hsa-miR-5195-3p, hsa-miR-5196-5p, hsa-miR-5197-5p, hsa-miR-519a-3p, hsa-miR-519b-3p, hsa-miR-519c-3p, hsa-miR-519d-3p, hsa-miR-519e-3p, hsa-miR-520a-3p, hsa-miR-520b-3p, hsa-miR-520h, hsa-miR-522-3p, hsa-miR-526b-3p, hsa-miR-541-3p, hsa-miR-542-3p, hsa-miR-544b, hsa-miR-545-5p,
hsa-miR-548a-3p, hsa-miR-548aa, hsa-miR-548ac, hsa-miR-548ah-5p, hsa-miR-548ap-3p, hsa-miR-548ar-3p, hsa-miR-548au-3p, hsa-miR-548av-3p, hsa-miR-548av-5p, hsa-miR-548az-3p, hsa-miR-548az-5p, hsa-miR-548bb-3p, hsa-miR-548d-3p, hsa-miR-548e-3p, hsa-miR-548f-3p, hsa-miR-548h-3p, hsa-miR-548k, hsa-miR-548m, hsa-miR-548o-3p, hsa-miR-548p, hsa-miR-548t-3p, hsa-miR-548t-5p, hsa-miR-548z, hsa-miR-5571-5p, hsa-miR-5572,
hsa-miR-558, hsa-miR-5582-3p, hsa-miR-5583-3p, hsa-miR-5584-5p, hsa-miR-5587-3p, hsa-miR-567, hsa-miR-5681a, hsa-miR-5685, hsa-miR-569, hsa-miR-5692a, hsa-miR-5693, hsa-miR-5697, hsa-miR-570-3p, hsa-miR-5703, hsa-miR-572, hsa-miR-574-5p, hsa-miR-576-5p, hsa-miR-578, hsa-miR-5787, hsa-miR-581, hsa-miR-582-5p, hsa-miR-583, hsa-miR-589-3p, hsa-miR-590-3p, hsa-miR-601,
hsa-miR-6068, hsa-miR-607, hsa-miR-6074, hsa-miR-6077, hsa-miR-6079, hsa-miR-6083, hsa-miR-6089, hsa-miR-6090, hsa-miR-6124, hsa-miR-6127, hsa-miR-6128, hsa-miR-6129, hsa-miR-6130, hsa-miR-6133, hsa-miR-615-3p, hsa-miR-615-5p, hsa-miR-616-5p, hsa-miR-619-3p, hsa-miR-622, hsa-miR-624-3p, hsa-miR-627-5p, hsa-miR-637, hsa-miR-639, hsa-miR-641, hsa-miR-642a-3p,
hsa-miR-642b-3p, hsa-miR-644a, hsa-miR-645, hsa-miR-649, hsa-miR-6499-3p, hsa-miR-6500-5p, hsa-miR-6501-3p, hsa-miR-6503-5p, hsa-miR-6508-3p, hsa-miR-651-3p, hsa-miR-6510-5p, hsa-miR-6511a-5p, hsa-miR-6516-3p, hsa-miR-6516-5p, hsa-miR-654-3p, hsa-miR-654-5p, hsa-miR-657, hsa-miR-661, hsa-miR-663a, hsa-miR-665, hsa-miR-671-5p, hsa-miR-6721-5p, hsa-miR-6722-3p, hsa-miR-6728-5p, hsa-miR-6730-3p,
hsa-miR-6732-5p, hsa-miR-6735-5p, hsa-miR-6736-5p, hsa-miR-6737-5p, hsa-miR-6740-5p, hsa-miR-6744-5p, hsa-miR-6748-5p, hsa-miR-6749-3p, hsa-miR-6749-5p, hsa-miR-6752-3p, hsa-miR-6752-5p, hsa-miR-6753-3p, hsa-miR-6753-5p, hsa-miR-6756-5p, hsa-miR-6758-5p, hsa-miR-6759-5p, hsa-miR-6761-5p, hsa-miR-6763-5p, hsa-miR-6765-3p, hsa-miR-6765-5p, hsa-miR-6766-5p, hsa-miR-6768-5p, hsa-miR-6769a-3p, hsa-miR-6769b-5p, hsa-miR-6770-5p,
hsa-miR-6771-5p, hsa-miR-6778-5p, hsa-miR-6779-5p, hsa-miR-6780a-5p, hsa-miR-6780b-5p, hsa-miR-6783-5p, hsa-miR-6785-5p, hsa-miR-6787-5p, hsa-miR-6790-5p, hsa-miR-6792-5p, hsa-miR-6793-5p, hsa-miR-6795-5p, hsa-miR-6796-5p, hsa-miR-6798-5p, hsa-miR-6799-5p, hsa-miR-6801-5p, hsa-miR-6802-5p, hsa-miR-6803-3p, hsa-miR-6804-3p, hsa-miR-6804-5p, hsa-miR-6805-5p, hsa-miR-6808-5p, hsa-miR-6809-5p, hsa-miR-6812-5p, hsa-miR-6815-3p,
hsa-miR-6815-5p, hsa-miR-6816-5p, hsa-miR-6818-5p, hsa-miR-6819-5p, hsa-miR-6823-5p, hsa-miR-6825-5p, hsa-miR-6827-5p, hsa-miR-6828-3p, hsa-miR-6828-5p, hsa-miR-6831-5p, hsa-miR-6832-5p, hsa-miR-6834-5p, hsa-miR-6841-5p, hsa-miR-6842-5p, hsa-miR-6845-3p, hsa-miR-6847-5p, hsa-miR-6851-5p, hsa-miR-6852-5p, hsa-miR-6854-5p, hsa-miR-6855-5p, hsa-miR-6856-5p, hsa-miR-6858-5p, hsa-miR-6864-3p, hsa-miR-6865-5p, hsa-miR-6867-5p,
hsa-miR-6873-5p, hsa-miR-6874-5p, hsa-miR-6875-5p, hsa-miR-6876-5p, hsa-miR-6879-5p, hsa-miR-6880-5p, hsa-miR-6882-3p, hsa-miR-6883-5p, hsa-miR-6884-5p, hsa-miR-6885-3p, hsa-miR-6885-5p, hsa-miR-6886-3p, hsa-miR-6887-3p, hsa-miR-6887-5p, hsa-miR-6891-5p, hsa-miR-6893-3p, hsa-miR-6893-5p, hsa-miR-708-5p, hsa-miR-7106-5p, hsa-miR-7107-3p, hsa-miR-7109-5p, hsa-miR-7110-5p, hsa-miR-7113-3p, hsa-miR-7114-5p, hsa-miR-7151-3p,
hsa-miR-7151-5p, hsa-miR-7157-5p, hsa-miR-7162-3p, hsa-miR-761, hsa-miR-765, hsa-miR-766-5p, hsa-miR-767-3p, hsa-miR-767-5p, hsa-miR-7703, hsa-miR-7704, hsa-miR-7843-5p, hsa-miR-7851-3p, hsa-miR-7973, hsa-miR-7974, hsa-miR-7977, hsa-miR-8054, hsa-miR-8059, hsa-miR-8062, hsa-miR-8068, hsa-miR-8073, hsa-miR-8078, hsa-miR-8081, hsa-miR-8089, hsa-miR-8485, hsa-miR-873-3p,
hsa-miR-875-3p, hsa-miR-877-3p, hsa-miR-888-3p, hsa-miR-891a-3p, hsa-miR-891a-5p, hsa-miR-892a, hsa-miR-892c-5p, hsa-miR-9-5p, hsa-miR-92a-2-5p, hsa-miR-92a-3p, hsa-miR-92b-3p, hsa-miR-93-5p, hsa-miR-934, hsa-miR-937-5p, hsa-miR-938, hsa-miR-939-5p, hsa-miR-940, hsa-miR-942-5p, hsa-miR-944, hsa-miR-95-3p, hsa-miR-9500, hsa-miR-96-5p, hsa-miR-98-5p
